GO term: raffinose:proton symporter activity
Species: Schizosaccharomyces pombe
Database: Gene Ontology annotations
Description: Enables the transfer of a solute or solutes from one side of a membrane to the other according to the reaction: raffinose(out) + H+(out) = raffinose(in) + H+(in).
Identifier: GO:0015529
Synonyms: raffinose:hydrogen symporter activity
Parent terms: is a carbohydrate:proton symporter activity; is a raffinose transmembrane transporter activity
Aspect: molecular function
Evidence codes: IDA direct assay

Shown not to apply (1):
- sut1 (plasma membrane sucrose/maltose:proton symporter Sut1): enables, IDA PMID:11136464
